Organism: Schizosaccharomyces pombe
Source: Gene Ontology annotations
Aspect: biological process
Evidence codes: EXP inferred from experiment; IBA biological aspect of ancestor; IDA direct assay; IEA electronic annotation; IMP mutant phenotype; ISO sequence orthology

Genes annotated directly (14):
- arh1 (mitochondrial): involved in, ISO
- coq11: involved in, IDA PMID:37156397; IBA
- coq12 (NADH-dependent flavin oxidoreductase): involved in, IDA PMID:37156397; IBA
- coq3 (hexaprenyldihydroxybenzoate methyltransferase Coq3): involved in, IMP PMID:24911838; IEA; IBA
- coq4: involved in, IMP PMID:24911838; IEA; IBA
- coq5 (C-methytransferase): involved in, IMP PMID:24911838; IBA; IEA
- coq6 (monooxygenase Coq6): involved in, IMP PMID:24911838; IEA; IBA
- coq7: involved in, IMP PMID:18808426; IMP PMID:24911838; IEA; IBA
- coq8 (protein kinase COQ8): involved in, IMP PMID:14695938; IMP PMID:24911838; EXP PMID:8668131; IBA; 1 more
- coq9: involved in, IMP PMID:24911838; IEA; IBA
- dlp1 (decaprenyl diphosphate synthase subunit 2 Dlp1): involved in, IDA PMID:14519123; IBA; IEA
- dps1 (decaprenyl diphosphate synthase subunit Dps1): involved in, IDA PMID:14519123; IMP PMID:9133618; IBA; IEA
- etp1 (monooxygenase-ferredoxin fusion protein): involved in, ISO
- ppt1 (para-hydroxybenzoate--polyprenyltransferase Ppt1): involved in, IMP PMID:11092853; EXP PMID:17069919; IMP PMID:24911838; IBA; 1 more

Complexes and other annotated entities (1):
- Decaprenyl diphosphate synthase complex: involved in, IDA PMID:14519123

GO term: ubiquinone biosynthetic process
The chemical reactions and pathways resulting in the formation of ubiquinone, a lipid-soluble electron-transporting coenzyme.
Identifier: GO:0006744
Synonyms: coenzyme Q biosynthesis; coenzyme Q biosynthetic process; ubiquinone anabolism; ubiquinone biosynthesis; ubiquinone formation; ubiquinone synthesis
Parent terms: is a ubiquinone metabolic process; is a quinone biosynthetic process
